Organism: Homo sapiens
Source: Alliance of Genome Resources disease annotations
Evidence codes: IAGP association of genotype and phenotype; IEP expression pattern

Associated genes (6):
- NPHS2 (NPHS2 stomatin family member, podocin): implicated, IAGP
- ANXA5 (annexin A5): marker, IEP PMID:17999093
- PLA2G7 (phospholipase A2 group VII): implicated, IAGP PMID:9853251
- TRPC6 (transient receptor potential cation channel subfamily C member 6): implicated, IAGP PMID:21511817
- PLCE1 (phospholipase C epsilon 1): implicated, IAGP PMID:20591883
- NR3C1 (nuclear receptor subfamily 3 group C member 1): marker, IEP PMID:20419394

Disease: nephrotic syndrome type 2
A familial nephrotic syndrome characterized by steroid resistance and childhood onset of proteinuria, hypoalbuminemia, hyperlipidemia, and edema that has material basis in homozygous or compound heterozygous mutation in the NPHS2 gene encoding podocin on chromosome 1q25-q31.
Identifier: DOID:0080379
Synonyms: NPHS2; NPHS2-related condition; SRN1; steroid-resistant nephrotic syndrome; steroid-resistant nephrotic syndrome, autosomal recessive; steroid-resistant nephrotic syndrome, familial idiopathic
Parent terms: is a autosomal recessive disease; is a focal segmental glomerulosclerosis; is a familial nephrotic syndrome
